# mitochondrial DNA depletion syndrome 1

Organism: Mus musculus
Source: Alliance of Genome Resources disease annotations
Evidence codes: IEA electronic annotation; TAS traceable author statement

A mitochondrial DNA depletion syndrome that is characterized by onset between the second and fifth decades of life of ptosis, progressive external ophthalmoplegia, gastrointestinal dysmotility, cachexia, diffuse leukoencephalopathy, peripheral neuropathy, and mitochondrial dysfunction, and has material basis in homozygous or compound heterozygous mutation in the nuclear-encoded thymidine phosphorylase gene (TYMP) on chromosome 22q13.

Associated genes (1):
- Tymp (thymidine phosphorylase): implicated via orthology, IEA based on TYMP (Hsa)

Shown not to apply (1):
- Tymp : not implicated, TAS (Tymp<tm1Akiy>) PMID:12077348

Identifier: DOID:0080119
Synonyms: mitochondrial DNA depletion syndrome 1 (MNGIE type); MITOCHONDRIAL NEUROGASTROINTESTINAL ENCEPHALOMYOPATHY; mitochondrial neurogastrointestinal encephalopathy syndrome, TYMP-related; MNGIE, TYMP-related; MTDPS1
Parent terms: is a autosomal recessive disease; is a Mitochondrial DNA Depletion Syndrome, MNGIE Type
